Organism: Danio rerio
Source: Alliance of Genome Resources disease annotations
Evidence codes: IEA electronic annotation

Associated genes (1):
- col6a2 (collagen, type VI, alpha 2): implicated via orthology, IEA based on COL6A2 (Hsa)

Disease: Bethlem myopathy 1B
A Bethlem myopathy that has material basis in heterozygous, compound heterozygous, or homozygous mutation in the COL6A2 gene on chromosome 21q22.
Identifier: DOID:0061199
Synonyms: BTHLM1B
Parent terms: is a Bethlem myopathy; is a autosomal dominant disease; is a autosomal recessive disease
